Charcot-Marie-Tooth disease X-linked dominant 6
Danio rerio, Alliance of Genome Resources disease annotations

A Charcot-Marie-Tooth disease X-linked that has material basis in mutation in the PDK3 gene on chromosome Xp22.

Identifier: DOID:0110207
Synonyms: CHARCOT-MARIE-TOOTH NEUROPATHY, X-LINKED DOMINANT, 6; CMT6X; CMTX6; X-linked Charcot-Marie-Tooth disease type 6
Parent terms: is a Charcot-Marie-Tooth disease type X; is a X-linked dominant disease
Evidence codes: IEA electronic annotation

Associated genes (2):
- pdk3a (pyruvate dehydrogenase kinase, isozyme 3a): implicated via orthology, IEA based on PDK3 (Hsa)
- pdk3b (pyruvate dehydrogenase kinase, isozyme 3b): implicated via orthology, IEA based on PDK3 (Hsa)
